microRNA set: Cplx2
Species: Mus musculus
Database: miEAA, miRTarBase mature

microRNAs (11):
- mmu-miR-136-5p
- mmu-miR-1903
- mmu-miR-207
- mmu-miR-24-3p
- mmu-miR-26a-5p
- mmu-miR-297a-5p
- mmu-miR-320-3p
- mmu-miR-34b-5p
- mmu-miR-362-5p
- mmu-miR-7b-5p
- mmu-miR-9-5p
